Organism: Homo sapiens
Source: Harmonizome dataset DISEASES Text-mining Gene-Disease Association Evidence Scores
Set type: disease
Association: gene-disease associations from automated text-mining of biomedical literature
Measurement: association by text-mining

Genes (25):
- SLC22A5 (solute carrier family 22 member 5)
- ETFDH (electron transfer flavoprotein dehydrogenase)
- CPT2 (carnitine palmitoyltransferase 2)
- ABHD5 (abhydrolase domain containing 5, lysophosphatidic acid acyltransferase)
- SLC22A2 (solute carrier family 22 member 2)
- ACADS (acyl-CoA dehydrogenase short chain)
- ACADVL (acyl-CoA dehydrogenase very long chain)
- ETFB (electron transfer flavoprotein subunit beta)
- PNPLA2 (patatin like domain 2, triacylglycerol lipase)
- CPS1 (carbamoyl-phosphate synthase 1)
- HADHA (hydroxyacyl-CoA dehydrogenase trifunctional multienzyme complex subunit alpha)
- NAGS (N-acetylglutamate synthase)
- SLC43A2 (solute carrier family 43 member 2)
- CRAT (carnitine O-acetyltransferase)
- ETFA (electron transfer flavoprotein subunit alpha)
- FLOT1 (flotillin 1)
- SLC25A13 (solute carrier family 25 member 13)
- SLC25A20 (solute carrier family 25 member 20)
- AGL (amylo-alpha-1,6-glucosidase and 4-alpha-glucanotransferase)
- PC (pyruvate carboxylase)
- PTS (6-pyruvoyltetrahydropterin synthase)
- TAP1 (transporter 1, ATP binding cassette subfamily B member)
- PIK3C2A (phosphatidylinositol-4-phosphate 3-kinase catalytic subunit type 2 alpha)
- CAV1 (caveolin 1)
- HLCS (holocarboxylase synthetase)

Gene list: systemic primary carnitine deficiency disease
An amino acid metabolic disorder that involves defective proteins called carnitine transporters, which bring carnitine into cells and prevent its escape from the body preventing the body cannot utilize fats for energy. (Human Disease Ontology, DOID_14365)
